Organism: Mus musculus
Source: TFLink, small- and large-scale evidence (part 2 of 5)

Targets, continued:
Csad, Csdc2, Csde1, Cse1l, Csf1, Csf2ra, Csf3, Csgalnact1, Csgalnact2, Csk, Csmd3, Csnk1a1, Csnk1d, Csnk1e, Csnk1g1, Csnk1g2, Csnk1g3, Csnk2a1, Csnk2a2, Csnk2b, Cspg4, Cspg4b, Cspg5, Cspp1, Csrnp1,
Csrnp2, Csrnp3, Csrp1, Csrp2, Csrp3, Cst11, Cst3, Cstad, Cstb, Cstdc2, Cstf1, Cstf2, Cstf2t, Cstf3, Ct55, Ctbp1, Ctbp2, Ctbs, Ctc1, Ctcf, Ctdnep1, Ctdp1, Ctdsp1, Ctdsp2, Ctdspl,
Ctdspl2, Ctf1, Cth, Cthrc1, Ctif, Ctla2a, Ctla2b, Ctnna1, Ctnna3, Ctnnal1, Ctnnb1, Ctnnbip1, Ctnnbl1, Ctnnd1, Ctns, Ctps1, Ctps2, Ctr9, Ctsa, Ctsb, Ctsc, Ctsd, Ctse, Ctsf, Ctsh,
Ctsk, Ctsl, Ctso, Ctsz, Cttn, Cttnbp2, Cttnbp2nl, Ctu1, Ctu2, Ctxn1, Ctxn2, Ctxnd1, Cuedc1, Cuedc2, Cul1, Cul2, Cul3, Cul4a, Cul4b, Cul5, Cul7, Cul9, Cuta, Cutal, Cutc,
Cux1, Cux2, Cwc15, Cwc22, Cwc25, Cwc27, Cwf19l1, Cwf19l2, Cwh43, Cx3cl1, Cxadr, Cxcl1, Cxcl10, Cxcl11, Cxcl12, Cxcl14, Cxcl15, Cxcl16, Cxcl17, Cxcl5, Cxcr1, Cxcr3, Cxcr4, Cxxc1, Cxxc4,
Cxxc5, Cyb561, Cyb561a3, Cyb561d1, Cyb561d2, Cyb5a, Cyb5b, Cyb5d1, Cyb5d2, Cyb5r1, Cyb5r2, Cyb5r3, Cyb5r4, Cyb5rl, Cyba, Cybc1, Cyc1, Cycs, Cyfip1, Cyfip2, Cygb, Cyhr1, Cyld, Cyp11a1, Cyp17a1,
Cyp19a1, Cyp1a1, Cyp1b1, Cyp20a1, Cyp24a1, Cyp26a1, Cyp27a1, Cyp2a12, Cyp2a22, Cyp2a4, Cyp2b10, Cyp2c23, Cyp2c29, Cyp2c37, Cyp2c39, Cyp2c40, Cyp2c55, Cyp2c68, Cyp2c69, Cyp2c70, Cyp2d10, Cyp2d22, Cyp2d26, Cyp2d40, Cyp2e1,
Cyp2f2, Cyp2j5, Cyp2j9, Cyp2r1, Cyp2s1, Cyp2t4, Cyp2u1, Cyp2w1, Cyp39a1, Cyp3a11, Cyp3a13, Cyp3a25, Cyp3a44, Cyp3a57, Cyp3a59, Cyp46a1, Cyp4a10, Cyp4a32, Cyp4b1, Cyp4f13, Cyp4f15, Cyp4f16, Cyp4f17, Cyp4f40, Cyp4v3,
Cyp51, Cyp7a1, Cyp7b1, Cyren, Cyria, Cyrib, Cys1, Cysltr2, Cysrt1, Cystm1, Cyth1, Cyth2, Cyth3, Cytip, Czib, D030025P21Rik, D130043K22Rik, D16Ertd472e, D17H6S53E, D2hgdh, D330020A13Rik, D3Ertd751e, D430019H16Rik, D430041D05Rik, D5Ertd579e,
D630036H23Rik, D630039A03Rik, D630044L22Rik, D630045J12Rik, D7Ertd443e, D8Ertd738e, D930048N14Rik, Daam1, Daam2, Dab1, Dab2, Dab2ip, Dach1, Dact1, Dact2, Dact3, Dad1, Dag1, Dagla, Daglb, Dalrd3, Dand5, Dao, Dap, Dap3,
Dapk1, Dapk2, Dapk3, Dapl1, Dapp1, Dars1, Dars2, Daw1, Daxx, Dazap1, Dazap2, Dbf4, Dbh, Dbi, Dbil5, Dbn1, Dbndd2, Dbnl, Dbp, Dbr1, Dbt, Dcaf1, Dcaf10, Dcaf11, Dcaf12,
Dcaf12l1, Dcaf13, Dcaf15, Dcaf17, Dcaf4, Dcaf5, Dcaf6, Dcaf7, Dcaf8, Dcakd, Dcbld1, Dcbld2, Dcdc2a, Dcdc2b, Dchs1, Dchs2, Dck, Dclk1, Dclk2, Dclre1a, Dclre1b, Dclre1c, Dcn, Dcp1a, Dcp1b,
Dcp2, Dcph1, Dcps, Dcst1, Dct, Dctd, Dctn1, Dctn2, Dctn3, Dctn4, Dctn5, Dctn6, Dctpp1, Dcun1d1, Dcun1d2, Dcun1d3, Dcun1d4, Dcun1d5, Dcxr, Dda1, Ddah1, Ddah2, Ddb1, Ddb2, Ddc,
Ddhd1, Ddhd2, Ddi2, Ddias, Ddit3, Ddit4, Ddit4l, Ddn, Ddo, Ddost, Ddr1, Ddr2, Ddrgk1, Ddt, Ddx1, Ddx10, Ddx17, Ddx18, Ddx19a, Ddx19b, Ddx20, Ddx21, Ddx23, Ddx24, Ddx25,
Ddx27, Ddx31, Ddx39a, Ddx39b, Ddx3x, Ddx4, Ddx41, Ddx42, Ddx43, Ddx46, Ddx47, Ddx49, Ddx50, Ddx51, Ddx52, Ddx54, Ddx55, Ddx56, Ddx59, Ddx6, Ddx60, Deaf1, Decr1, Decr2, Dedd,
Dedd2, Def6, Def8, Defb1, Defb14, Defb23, Defb28, Defb29, Defb30, Defb42, Defb45, Degs1, Degs1l, Degs2, Dek, Dele1, Dennd10, Dennd11, Dennd1a, Dennd1b, Dennd2a, Dennd2b, Dennd2c, Dennd3, Dennd4a,
Dennd4b, Dennd4c, Dennd5a, Dennd5b, Dennd6a, Dennd6b, Denr, Depdc1a, Depdc1b, Depdc5, Depdc7, Depp1, Deptor, Dera, Derl1, Derl2, Derl3, Derpc, Des, Desi1, Desi2, Det1, Deup1, Dexi, Dffa,
Dffb, Dgat1, Dgat2, Dgcr2, Dgcr6, Dgcr8, Dgka, Dgkb, Dgkd, Dgke, Dgkh, Dgki, Dgkq, Dgkz, Dglucy, Dguok, Dhcr24, Dhcr7, Dhdds, Dhdh, Dhfr, Dhodh, Dhps, Dhrs1, Dhrs11,
Dhrs13, Dhrs3, Dhrs4, Dhrs7, Dhrs7b, Dhrs9, Dhtkd1, Dhx15, Dhx16, Dhx29, Dhx30, Dhx32, Dhx33, Dhx34, Dhx35, Dhx36, Dhx37, Dhx38, Dhx40, Dhx57, Dhx58, Dhx8, Dhx9, Diablo, Diaph1,
Diaph2, Diaph3, Dicer1, Dido1, Dimt1, Dio1, Dio2, Dio3, Dip2a, Dip2b, Dip2c, Dipk1a, Dipk1b, Dipk1c, Dipk2a, Diras1, Diras2, Dis3, Dis3l, Dis3l2, Disc1, Disp1, Disp2, Dixdc1, Dkc1,
Dkk2, Dkk3, Dkkl1, Dlat, Dlc1, Dld, Dlec1, Dleu7, Dlg1, Dlg2, Dlg3, Dlg4, Dlg5, Dlgap1, Dlgap3, Dlgap4, Dlgap5, Dlk1, Dll1, Dll3, Dll4, Dlst, Dlx1, Dlx2, Dlx4,
Dlx5, Dlx6, Dmac1, Dmac2, Dmac2l, Dmap1, Dmc1, Dmd, Dmgdh, Dmpk, Dmrta1, Dmrtb1, Dmtf1, Dmtn, Dmwd, Dmxl1, Dmxl2, Dna2, Dnaaf1, Dnaaf10, Dnaaf19, Dnaaf2, Dnaaf3, Dnaaf4, Dnaaf5,
Dnaaf6, Dnah11, Dnah17, Dnah6, Dnah7a, Dnah7b, Dnah9, Dnai1, Dnai2, Dnai3, Dnai4, Dnai7, Dnaja1, Dnaja2, Dnaja3, Dnaja4, Dnajb1, Dnajb11, Dnajb12, Dnajb13, Dnajb14, Dnajb2, Dnajb4, Dnajb5, Dnajb6,
Dnajb9, Dnajc1, Dnajc10, Dnajc11, Dnajc12, Dnajc13, Dnajc14, Dnajc15, Dnajc16, Dnajc17, Dnajc18, Dnajc19, Dnajc2, Dnajc21, Dnajc22, Dnajc24, Dnajc25, Dnajc27, Dnajc28, Dnajc3, Dnajc30, Dnajc4, Dnajc5, Dnajc5b, Dnajc6,
Dnajc7, Dnajc8, Dnajc9, Dnal1, Dnal4, Dnali1, Dnase1l1, Dnase1l2, Dnase2a, Dnase2b, Dner, Dnhd1, Dnlz, Dnm1, Dnm1l, Dnm2, Dnm3, Dnmbp, Dnmt1, Dnmt3a, Dnmt3b, Dnmt3l, Dnpep, Dnph1, Dnttip1,
Dnttip2, Doc2a, Doc2b, Doc2g, Dock1, Dock10, Dock11, Dock2, Dock3, Dock4, Dock5, Dock6, Dock7, Dock8, Dock9, Dohh, Dok1, Dok2, Dok4, Dok5, Dok6, Dok7, Dolk, Dolpp1, Donson,
Dop1a, Dop1b, Dot1l, Dpagt1, Dpcd, Dpep1, Dpf1, Dpf2, Dpf3, Dph1, Dph2, Dph3, Dph5, Dph6, Dph7, Dpm1, Dpm2, Dpm3, Dpp3, Dpp4, Dpp7, Dpp8, Dpp9, Dpt, Dpy19l1,
Dpy19l3, Dpy19l4, Dpy30, Dpyd, Dpys, Dpysl2, Dpysl3, Dpysl4, Dpysl5, Dqx1, Dr1, Dram1, Dram2, Drap1, Draxin, Drc10, Drc11, Drc11l, Drc2, Drc3, Drc4, Drc5, Drc8, Drd1, Drg1,
Drg2, Drosha, Drp2, Dsc2, Dscam, Dscc1, Dse, Dsel, Dsg2, Dsn1, Dsp, Dst, Dstn, Dstyk, Dtd1, Dtd2, Dtl, Dtna, Dtnb, Dtnbp1, Dtwd1, Dtwd2, Dtx1, Dtx2, Dtx3,
Dtx3l, Dtx4, Dtymk, Duox2, Duoxa1, Duoxa2, Dus1l, Dus2, Dus3l, Dus4l, Dusp1, Dusp10, Dusp11, Dusp12, Dusp13, Dusp14, Dusp15, Dusp16, Dusp18, Dusp19, Dusp2, Dusp22, Dusp23, Dusp26, Dusp28,
Dusp29, Dusp3, Dusp4, Dusp5, Dusp6, Dusp7, Dusp8, Dusp9, Dut, Dux, Duxbl1, Duxf3, Dvl1, Dvl2, Dvl3, Dxo, Dym, Dync1h1, Dync1i2, Dync1li1, Dync1li2, Dync2h1, Dync2i1, Dync2li1, Dynll1,
Dynll2, Dynlrb1, Dynlrb2, Dynlt1, Dynlt2b, Dynlt3, Dynlt4, Dynlt5, Dyrk1a, Dyrk1b, Dyrk2, Dyrk3, Dysf, Dzank1, Dzip1, Dzip1l, Dzip3, E030025P04Rik, E030030I06Rik, E130114P18Rik, E130116L18Rik, E130208F15Rik, E2f1, E2f2, E2f3,
E2f4, E2f5, E2f6, E2f7, E2f8, E4f1, Eaf1, Eaf2, Eapp, Ears2, Ebag9, Ebf1, Ebf2, Ebf3, Ebf4, Ebi3, Ebna1bp2, Ebp, Ebpl, Ecd, Ece1, Ece2, Ech1, Echdc1, Echdc2,
Echdc3, Echs1, Eci1, Eci2, Eci3, Ecm1, Ecm2, Ecpas, Ecrg4, Ecscr, Ecsit, Ect2, Ect2l, Eda, Eda2r, Edar, Edaradd, Edc3, Edc4, Eddm3b, Edem1, Edem2, Edem3, Edf1, Edil3,
Edn1, Edn2, Edn3, Ednra, Ednrb, Edrf1, Eea1, Eed, Eef1a1, Eef1akmt1, Eef1akmt2, Eef1akmt3, Eef1akmt4, Eef1b2, Eef1d, Eef1e1, Eef1g, Eef2, Eef2k, Eef2kmt, Eefsec, Eeig1, Eeig2, Eepd1, Efcab11,
Efcab12, Efcab14, Efcab3, Efcab7, Efcab9, Efcc1, Efemp1, Efemp2, Efhb, Efhc1, Efhc2, Efhd1, Efhd2, Efl1, Efna1, Efna2, Efna3, Efna4, Efna5, Efnb1, Efnb2, Efnb3, Efr3a, Efr3b, Efs,
Eftud2, Egf, Egfl7, Egflam, Egfr, Egln1, Egln2, Egln3, Egr1, Egr2, Egr3, Egr4, Ehbp1, Ehbp1l1, Ehd1, Ehd2, Ehd3, Ehd4, Ehf, Ehhadh, Ehmt1, Ehmt2, Ei24, Eid1, Eid2,
Eid2b, Eif1, Eif1a, Eif1ad, Eif1ad19, Eif1ax, Eif1b, Eif2a, Eif2ak1, Eif2ak2, Eif2ak3, Eif2ak4, Eif2b1, Eif2b2, Eif2b3, Eif2b4, Eif2b5, Eif2d, Eif2s1, Eif2s2, Eif2s3x, Eif3a, Eif3b, Eif3c, Eif3d,
Eif3e, Eif3f, Eif3g, Eif3h, Eif3i, Eif3j1, Eif3j2, Eif3k, Eif3l, Eif3m, Eif4a1, Eif4a2, Eif4a3, Eif4b, Eif4e, Eif4e2, Eif4e3, Eif4ebp1, Eif4ebp2, Eif4ebp3, Eif4enif1, Eif4g1, Eif4g2, Eif4g3, Eif4h,
Eif5, Eif5a, Eif5a2, Eif5b, Eif6, Eipr1, Elac1, Elac2, Elane, Elapor1, Elavl1, Elavl2, Elavl4, Elf1, Elf2, Elf3, Elf4, Elf5, Elfn1, Elfn2, Elk1, Elk3, Elk4, Ell, Ell2,
Ell3, Elmo1, Elmo2, Elmo3, Elmod1, Elmod2, Elmod3, Eln, Eloa, Elob, Elobl, Eloc, Elof1, Elovl1, Elovl2, Elovl3, Elovl4, Elovl5, Elovl6, Elovl7, Elp1, Elp2, Elp3, Elp4, Elp5,
Elp6, Emb, Emc1, Emc10, Emc2, Emc3, Emc4, Emc6, Emc7, Emc8, Emc9, Emcn, Emd, Eme1, Eme2, Emg1, Emid1, Emilin1, Emilin2, Emilin3, Eml1, Eml2, Eml3, Eml4, Eml5,
Eml6, Emp1, Emp2, Emp3, Emsy, Emx1, Emx2, Enah, Enc1, Endod1, Endog, Endov, Eng, Engase, Enho, Enkd1, Enkur, Eno1, Eno2, Eno3, Eno4, Enoph1, Enox1, Enox2, Enpep,
Enpp1, Enpp2, Enpp3, Enpp4, Enpp5, Ensa, Entpd1, Entpd2, Entpd5, Entpd6, Entpd7, Entpd8, Entr1, Entrep1, Entrep2, Entrep3, Eny2, Eogt, Eomes, Ep300, Ep400, Epas1, Epb41, Epb41l1, Epb41l2,
Epb41l3, Epb41l4a, Epb41l4b, Epb41l5, Epc1, Epc2, Epcam, Epdr1, Epg5, Epha1, Epha2, Epha3, Epha4, Epha7, Epha8, Ephb1, Ephb2, Ephb3, Ephb4, Ephb6, Ephx1, Ephx2, Ephx4, Epm2a, Epm2aip1,
Epn1, Epn2, Epn3, Epo, Epop, Eprs1, Eps15, Eps15l1, Eps8, Eps8l1, Eps8l2, Epsti1, Eral1, Erap1, Erbb2, Erbb3, Erbin, Erc1, Erc2, Ercc1, Ercc2, Ercc3, Ercc4, Ercc5, Ercc6,
Ercc6l, Ercc6l2, Ercc8, Erfe, Erg28, Ergic1, Ergic2, Ergic3, Erh, Eri1, Eri2, Eri3, Erich1, Erich2, Erich3, Erich4, Erich6, Erlec1, Erlin1, Erlin2, Erln, Ermn, Ermp1, Ern1, Ero1a,
Ero1b, Erp29, Erp44, Errfi1, Esam, Esco1, Esco2, Esd, Esf1, Espl1, Espn, Espnl, Esr1, Esr2, Esrp1, Esrp2, Esrra, Esrrg, Ess2, Esyt1, Esyt2, Esyt3, Etaa1, Etf1, Etfa,
Etfb, Etfbkmt, Etfdh, Etfrf1, Ethe1, Etl4, Etnk1, Etnk2, Etnppl, Ets1, Ets2, Etv1, Etv3, Etv4, Etv5, Etv6, Eva1a, Eva1b, Eva1c, Evc, Evc2, Evi5, Evi5l, Evl, Evpl,
Evx1, Evx2, Ewsr1, Exd1, Exd2, Exo1, Exo5, Exoc1, Exoc2, Exoc3, Exoc3l, Exoc3l2, Exoc4, Exoc5, Exoc6b, Exoc7, Exoc8, Exog, Exosc1, Exosc10, Exosc2, Exosc3, Exosc4, Exosc5, Exosc7,
Exosc8, Exosc9, Exph5, Ext1, Ext2, Extl1, Extl2, Extl3, Eya1, Eya2, Eya3, Ezh1, Ezh2, Ezr, F10, F11, F11r, F12, F2, F2r, F2rl1, F3, F7, F8, F830016B08Rik,
F8a, F9, F930015N05Rik, Fa2h, Faah, Faap100, Faap20, Faap24, Fabp3, Fabp4, Fabp5, Fabp7, Fadd, Fads1, Fads2, Fads3, Fads6, Faf1, Faf2, Fah, Fahd1, Fahd2a, Faim, Faiml, Fam107a,
Fam107b, Fam110a, Fam110b, Fam110c, Fam110d, Fam111a, Fam114a1, Fam114a2, Fam117a, Fam117b, Fam120a, Fam120b, Fam120c, Fam124a, Fam131a, Fam131b, Fam131c, Fam133b, Fam135a, Fam135b, Fam13a, Fam13b, Fam13c, Fam149a, Fam149b,
Fam151a, Fam151b, Fam161a, Fam161b, Fam162a, Fam167a, Fam167b, Fam168a, Fam168b, Fam169a, Fam169b, Fam171a1, Fam171a2, Fam171b, Fam174a, Fam174b, Fam174c, Fam178b, Fam180a, Fam181b, Fam184a, Fam185a, Fam187b, Fam193a, Fam193b,
Fam199x, Fam204a, Fam20a, Fam20b, Fam20c, Fam216a, Fam217b, Fam219a, Fam219b, Fam220a, Fam221a, Fam221b, Fam222a, Fam222b, Fam227a, Fam227b, Fam228b, Fam229a, Fam229b, Fam234a, Fam234b, Fam241a, Fam241b, Fam24a, Fam25a,
Fam32a, Fam3a, Fam3b, Fam3c, Fam43a, Fam47e, Fam50a, Fam50b, Fam53a, Fam53b, Fam53c, Fam72a, Fam76a, Fam76b, Fam78a, Fam78b, Fam81a, Fam89b, Fam8a1, Fam90a1b, Fam91a1, Fam98a, Fam98b, Fam98c, Fan1,
Fanca, Fancb, Fancc, Fancd2, Fance, Fancf, Fancg, Fanci, Fancl, Fancm, Fank1, Fap, Far1, Farp1, Farp2, Fars2, Farsa, Farsb, Fas, Fasl, Fasn, Fastk, Fastkd1, Fastkd2, Fastkd3,
Fastkd5, Fat1, Fat4, Fate1, Fau, Faxc, Faxdc2, Fbf1, Fbh1, Fbl, Fblim1, Fbll1, Fbln1, Fbln2, Fbln5, Fbln7, Fbn1, Fbn2, Fbp1, Fbrsl1, Fbxl12, Fbxl13, Fbxl14, Fbxl15, Fbxl16,
Fbxl17, Fbxl18, Fbxl19, Fbxl20, Fbxl21, Fbxl22, Fbxl3, Fbxl4, Fbxl5, Fbxl6, Fbxl7, Fbxl8, Fbxl9, Fbxo10, Fbxo11, Fbxo16, Fbxo17, Fbxo2, Fbxo21, Fbxo22, Fbxo24, Fbxo25, Fbxo27, Fbxo28, Fbxo3,
Fbxo30, Fbxo31, Fbxo32, Fbxo33, Fbxo34, Fbxo36, Fbxo38, Fbxo4, Fbxo40, Fbxo41, Fbxo42, Fbxo43, Fbxo44, Fbxo45, Fbxo46, Fbxo47, Fbxo48, Fbxo5, Fbxo6, Fbxo7, Fbxo8, Fbxo9, Fbxw10, Fbxw11, Fbxw17,
Fbxw2, Fbxw4, Fbxw5, Fbxw7, Fbxw8, Fbxw9, Fcer2a, Fcf1, Fcgbp, Fcgr2b, Fcgr3, Fcgrt, Fcho1, Fcho2, Fchsd1, Fchsd2, Fcmr, Fcna, Fcor, Fcrla, Fcsk, Fdft1, Fdps, Fdx1, Fdx2,
Fdxacb1, Fdxr, Fech, Fem1a, Fem1b, Fem1c, Fen1, Fer1l4, Fer1l5, Fer1l6, Fermt1, Fermt2, Fermt3, Ferry3, Fes, Fetub, Fev, Fez1, Fez2, Fezf1, Ffar2, Fga, Fgb, Fgd1, Fgd2,
Fgd3, Fgd4, Fgd5, Fgd6, Fgf1, Fgf10, Fgf11, Fgf13, Fgf15, Fgf16, Fgf18, Fgf2, Fgf20, Fgf21, Fgf22, Fgf23, Fgf5, Fgf7, Fgf8, Fgf9, Fgfr1, Fgfr1op2, Fgfr2, Fgfr3, Fgfr4,
Fgfrl1, Fgg, Fggy, Fgl1, Fgl2, Fgr, Fh1, Fhad1, Fhdc1, Fhip1b, Fhip2a, Fhip2b, Fhit, Fhl1, Fhl2, Fhl3, Fhl4, Fhod1, Fhod3, Fibcd1, Fibin, Fibp, Ficd, Fig4, Fign,
Fignl1, Fignl2, Filip1, Filip1l, Fimp1, Fip1l1, Fis1, Fitm2, Fiz1, Fkbp10, Fkbp11, Fkbp14, Fkbp15, Fkbp1a, Fkbp1b, Fkbp2, Fkbp3, Fkbp4, Fkbp5, Fkbp7, Fkbp8, Fkbp9, Fkbpl, Fkrp, Fktn,
Flacc1, Flad1, Flcn, Fli1, Flii, Flna, Flnb, Flnc, Flot1, Flot2, Flrt1, Flrt2, Flrt3, Flt1, Flt3, Flt3l, Flvcr1, Flvcr2, Flywch1, Flywch2, Fmc1, Fmn1, Fmn2, Fmnl1, Fmnl2,
Fmnl3, Fmo1, Fmo2, Fmo4, Fmo5, Fmo6, Fmod, Fmr1, Fn1, Fn3k, Fn3krp, Fnbp1, Fnbp1l, Fnbp4, Fndc1, Fndc10, Fndc11, Fndc3a, Fndc3b, Fndc4, Fndc5, Fndc7, Fndc9, Fnip1, Fnip2,
Fnta, Fntb, Focad, Folr1, Fos, Fosb, Fosl1, Fosl2, Foxa1, Foxa2, Foxa3, Foxb2, Foxc1, Foxc2, Foxd2, Foxf1, Foxi3, Foxj1, Foxj2, Foxj3, Foxk1, Foxk2, Foxl2, Foxm1, Foxn1,
Foxn2, Foxn3, Foxn4, Foxo1, Foxo3, Foxo4, Foxo6, Foxp1, Foxp2, Foxp4, Foxq1, Foxred1, Foxred2, Foxs1, Fpgs, Fpgt, Fra10ac1, Fras1, Frat1, Frat2, Frem1, Frem2, Frem3, Frg1, Frg2f1,
Frk, Frmd3, Frmd4a, Frmd4b, Frmd5, Frmd6, Frmd7, Frmd8, Frmpd1, Frmpd4, Frrs1, Frs2, Frs3, Fry, Fryl, Frzb, Fscn1, Fscn2, Fsd1, Fsd1l, Fsip1, Fst, Fstl1, Fstl3, Ftcd,
Fth1, Ftl1, Fto, Ftsj1, Ftsj3, Fubp1, Fubp3, Fuca1, Fuca2, Fundc1, Fundc2, Fuom, Furin, Fus, Fut1, Fut10, Fut4, Fut7, Fut8, Fuz, Fv1, Fxn, Fxr1, Fxr2, Fxyd1,
Fxyd2, Fxyd3, Fxyd4, Fxyd5, Fxyd6, Fxyd7, Fyb1, Fyb2, Fyco1, Fyn, Fyttd1, Fzd1, Fzd10, Fzd2, Fzd3, Fzd4, Fzd5, Fzd6, Fzd7, Fzd8, Fzd9, Fzr1, G0s2, G2e3, G3bp1,
G3bp2, G430095P16Rik, G6pc1, G6pc3, G6pdx, Gaa, Gab1, Gab2, Gab3, Gabarap, Gabarapl1, Gabarapl2, Gabbr1, Gabbr2, Gabpa, Gabpb1, Gabpb2, Gabra1, Gabra4, Gabrb1, Gabrb3, Gabre, Gabrp, Gad1, Gad2,
Gadd45a, Gadd45b, Gadd45g, Gadd45gip1, Gak, Gal, Gal3st4, Galc, Gale, Galk1, Galk2, Galm, Galns, Galnt1, Galnt10, Galnt11, Galnt12, Galnt14, Galnt15, Galnt16, Galnt17, Galnt18, Galnt2, Galnt3, Galnt4,
Galnt6, Galnt7, Galnt9, Galntl5, Galr2, Galr3, Galt, Gamt, Gan, Ganab, Ganc, Gap43, Gapdh, Gapdhs, Gapvd1, Gar1, Garem1, Garin1a, Garin1b, Garin5a, Garnl3, Garre1, Gars1, Gart, Gas1,
Gas2, Gas2l1, Gas2l3, Gas6, Gas7, Gask1a, Gask1b, Gata2, Gata3, Gata4, Gata5, Gata6, Gatad1, Gatad2a, Gatad2b, Gatb, Gatc, Gatd1, Gatd3a, Gatm, Gba1, Gba2, Gbe1, Gbf1, Gbgt1,
Gbp10, Gbp11, Gbp2, Gbp4, Gbp5, Gbp6, Gbp7, Gbp8, Gbp9, Gbx1, Gc, Gca, Gcat, Gcc1, Gcc2, Gcdh, Gcfc2, Gcgr, Gch1, Gchfr, Gck, Gckr, Gclc, Gclm, Gcn1,
Gcnt1, Gcnt2, Gcnt4, Gcnt7, Gcsh, Gda, Gdap1l1, Gdap2, Gde1, Gdf1, Gdf10, Gdf11, Gdf15, Gdf5, Gdf7, Gdf9, Gdi1, Gdi2, Gdnf, Gdpd1, Gdpd2, Gdpd3, Gdpd5, Gdpgp1, Gem,
Gemin2, Gemin4, Gemin5, Gemin6, Gemin7, Gemin8, Gen1, Get1, Get3, Get4, Gfap, Gfer, Gfi1b, Gfm1, Gfm2, Gfod1, Gfod2, Gfpt1, Gfpt2, Gfra1, Gfra2, Gfra3, Gfra4, Gfus, Gga1,
Gga2, Gga3, Ggact, Ggct, Ggcx, Ggh, Ggn, Ggnbp1, Ggnbp2, Ggps1, Ggt1, Ggt5, Ggt6, Ggt7, Ggta1, Gh, Ghdc, Ghitm, Ghr, Ghrh, Ghrhr, Gid4, Gid8, Gigyf2, Gimap8,
Gimap9, Gin1, Ginm1, Gins1, Gins2, Gins3, Gins4, Gipc1, Gipc2, Gipc3, Git1, Git2, Gja1, Gja3, Gja4, Gja5, Gjb1, Gjb2, Gjb4, Gjb6, Gjc1, Gjc2, Gk, Gk2, Gk5,
Gkap1, Gla, Glb1, Glb1l, Glb1l2, Glcci1, Glce, Gldc, Gle1, Glg1, Gli1, Gli2, Gli3, Glipr1, Glipr2, Glis1, Glis2, Glis3, Glmn, Glmp, Glo1, Glod4, Glp1r, Glp2r, Glra1,
Glrb, Glrx, Glrx2, Glrx3, Glrx5, Gls, Gls2, Glt1d1, Glt28d2, Glt6d2, Glt8d1, Glt8d2, Gltp, Glud1, Glul, Glyctk, Glyr1, Gm10032, Gm10118, Gm10190, Gm10277, Gm10300, Gm10306, Gm10309, Gm10382,
Gm10392, Gm10401, Gm10447, Gm10549, Gm10563, Gm10642, Gm10643, Gm10644, Gm10645, Gm10699, Gm10715, Gm10717, Gm10718, Gm10719, Gm10720, Gm10722, Gm10762, Gm10778, Gm10800, Gm10840, Gm10941, Gm10944, Gm10964, Gm10974, Gm11037,
Gm11042, Gm11077, Gm11146, Gm11168, Gm11172, Gm11175, Gm1123, Gm11232, Gm11437, Gm11541, Gm11627, Gm11733, Gm11992, Gm12258, Gm12695, Gm12830, Gm13275, Gm13278, Gm13287, Gm13889, Gm14137, Gm14305, Gm14322, Gm14325, Gm14326,
Gm14393, Gm14401, Gm14403, Gm14410, Gm14548, Gm15217, Gm15446, Gm15737, Gm16181, Gm16253, Gm16485, Gm17268, Gm17349, Gm17364, Gm17402, Gm17482, Gm17535, Gm17604, Gm17606, Gm19345, Gm19426, Gm19684, Gm20390, Gm20403, Gm20422,
Gm20431, Gm20441, Gm20449, Gm20458, Gm20479, Gm20503, Gm20509, Gm20517, Gm20518, Gm20521, Gm20547, Gm20661, Gm20695, Gm20696, Gm20708, Gm20715, Gm21738, Gm21834, Gm21969, Gm21974, Gm21976, Gm21981, Gm21985, Gm21992, Gm2237,
Gm26566, Gm26596, Gm266, Gm26602, Gm26620, Gm26920, Gm26938, Gm26965, Gm27021, Gm27029, Gm28036, Gm28041, Gm28042, Gm28043, Gm28044, Gm28047, Gm28051, Gm28230, Gm28308, Gm28372, Gm28539, Gm28557, Gm28778, Gm28845, Gm2897,
Gm29394, Gm29427, Gm29609, Gm2a, Gm3086, Gm3248, Gm3336, Gm3468, Gm3558, Gm3604, Gm3625, Gm3646, Gm3667, Gm37240, Gm37988, Gm38303, Gm42674, Gm42688, Gm42791, Gm42878, Gm42957, Gm43302, Gm43552, Gm43720, Gm43738,
Gm44503, Gm4491, Gm4792, Gm4841, Gm4861, Gm4922, Gm49342, Gm49486, Gm4952, Gm49948, Gm5113, Gm5134, Gm5141, Gm5148, Gm527, Gm5444, Gm5447, Gm5464, Gm5468, Gm5475, Gm5617, Gm5627, Gm6034, Gm6133, Gm6658,
Gm6899, Gm7008, Gm7247, Gm8113, Gm8206, Gm8237, Gm826, Gm8439, Gm867, Gm973, Gm9758, Gm9776, Gm9821, Gm9837, Gm9903, Gm9922, Gm9925, Gm9936, Gm9945, Gm9949, Gm9955, Gm9958, Gm9961, Gm9978, Gmcl1,
Gmds, Gmeb1, Gmeb2, Gmfb, Gmfg, Gmip, Gmnn, Gmppa, Gmppb, Gmpr, Gmpr2, Gmps, Gna11, Gna12, Gna13, Gna14, Gnai1, Gnai2, Gnai3, Gnal, Gnao1, Gnaq, Gnas, Gnat1, Gnat2,
Gnaz, Gnb1, Gnb1l, Gnb2, Gnb3, Gnb4, Gne, Gng10, Gng11, Gng12, Gng13, Gng2, Gng3, Gng4, Gng5, Gng7, Gng8, Gngt2, Gnl1, Gnl2, Gnl3, Gnl3l, Gnmt, Gnpat, Gnpda1,
Gnpda2, Gnpnat1, Gnptab, Gnptg, Gns, Golga1, Golga2, Golga3, Golga4, Golga5, Golga7, Golgb1, Golim4, Golm1, Golm2, Golph3, Golph3l, Golt1b, Gon4l, Gon7, Gopc, Gorab, Gorasp1, Gorasp2, Gosr1,
Gosr2, Got1, Got2, Gpaa1, Gpalpp1, Gpam, Gpank1, Gpat3, Gpat4, Gpatch1, Gpatch11, Gpatch2, Gpatch2l, Gpatch3, Gpatch4, Gpatch8, Gpbp1, Gpbp1l1, Gpc1, Gpc2, Gpc3, Gpc4, Gpc5, Gpc6, Gpcpd1,
Gpd1, Gpd1l, Gpd2, Gper1, Gpha2, Gphn, Gphr, Gpi1, Gpkow, Gpld1, Gpm6b, Gpn1, Gpn2, Gpn3, Gpnmb, Gpr107, Gpr108, Gpr12, Gpr135, Gpr137, Gpr137b, Gpr137c, Gpr141b, Gpr146, Gpr149,
Gpr153, Gpr155, Gpr156, Gpr157, Gpr158, Gpr160, Gpr162, Gpr173, Gpr176, Gpr180, Gpr19, Gpr20, Gpr25, Gpr27, Gpr3, Gpr37, Gpr39, Gpr4, Gpr45, Gpr62, Gpr63, Gpr68, Gpr75, Gpr85, Gpr88,
Gprasp1, Gprasp2, Gprasp3, Gprc5a, Gprc5b, Gprc5c, Gprin2, Gprin3, Gps1, Gps2, Gpsm1, Gpsm2, Gpsm3, Gpt, Gpt2, Gpx1, Gpx3, Gpx4, Gpx7, Gpx8, Gramd1a, Gramd1b, Gramd1c, Gramd2a, Gramd2b,
Gramd4, Grb10, Grb14, Grb2, Grb7, Grcc10, Greb1, Greb1l, Grem2, Grep1, Grhl1, Grhl2, Grhpr, Gria1, Gria2, Gria3, Gria4, Grifin, Grik1, Grik4, Grik5, Grin2b, Grin2d, Grin3a, Grin3b,
Grina, Grip1, Gripap1, Grk1, Grk2, Grk3, Grk4, Grk5, Grk6, Grm8, Grn, Grpel1, Grpel2, Grsf1, Grtp1, Grwd1, Gsap, Gsdma2, Gsdmd, Gsdme, Gse1, Gsk3a, Gsk3b, Gskip, Gsn,
Gspt1, Gspt2, Gsr, Gss, Gsta1, Gsta2, Gsta3, Gsta4, Gstcd, Gstk1, Gstm1, Gstm2, Gstm3, Gstm4, Gstm5, Gstm6, Gstm7, Gsto1, Gsto2, Gstp1, Gstp3, Gstt1, Gstt2, Gstt3, Gstt4,
Gstz1, Gtf2a1, Gtf2a2, Gtf2b, Gtf2e1, Gtf2e2, Gtf2f1, Gtf2f2, Gtf2h1, Gtf2h2, Gtf2h3, Gtf2h4, Gtf2h5, Gtf2i, Gtf2ird1, Gtf2ird2, Gtf3a, Gtf3c1, Gtf3c2, Gtf3c3, Gtf3c4, Gtf3c5, Gtf3c6, Gtpbp1, Gtpbp10,
Gtpbp2, Gtpbp3, Gtpbp4, Gtpbp6, Gtpbp8, Gtse1, Gtsf1, Gucd1, Gucy1a1, Gucy1a2, Gucy1b1, Gucy2d, Guf1, Guk1, Gulo, Gulp1, Gusb, Gxylt1, Gxylt2, Gyg1, Gykl1, Gypa, Gypc, Gys1, Gys2,
Gzf1, H13, H19, H1f0, H1f1, H1f10, H1f2, H1f3, H1f4, H1f5, H2-Ab1, H2-D1, H2-DMa, H2-DMb1, H2-Eb1, H2-K1, H2-M3, H2-Ob, H2-Q1, H2-Q2, H2-Q4, H2-Q6, H2-Q7, H2-T10, H2-T13,
H2-T22, H2-T23, H2-T24, H2-T5, H2ac1, H2ac10, H2ac11, H2ac12, H2ac13, H2ac15, H2ac18, H2ac20, H2ac21, H2ac22, H2ac23, H2ac25, H2ac4, H2ac6, H2ac7, H2ac8, H2aj, H2ax, H2az1, H2az2, H2bc1,
H2bc12, H2bc14, H2bc18, H2bc21, H2bc22, H2bc27, H2bc3, H2bc4, H2bc7, H2bc9, H3-3a, H3c1, H3c2, H4c1, H60b, H6pd, Haao, Habp2, Habp4, Hacd1, Hacd2, Hacd3, Hacd4, Hace1, Hacl1,
Hacl2, Hadh, Hadha, Hadhb, Hagh, Haghl, Hal, Hamp, Hamp2, Hand2, Hap1, Hapln2, Hapln3, Harbi1, Hars1, Hars2, Has1, Has2, Haspin, Hat1, Haus1, Haus2, Haus3, Haus4, Haus5,
Haus6, Haus7, Haus8, Havcr2, Hax1, Hbegf, Hbp1, Hbq1a, Hbq1b, Hbs1l, Hc, Hcar1, Hcar2, Hccs, Hcfc1, Hcfc1r1, Hcfc2, Hcls1, Hcn1, Hcn2, Hcn3, Hcn4, Hcrtr1, Hcst, Hdac1,
Hdac10, Hdac11, Hdac4, Hdac5, Hdac6, Hdac7, Hdac8, Hdac9, Hdc, Hddc2, Hddc3, Hdgf, Hdgfl2, Hdgfl3, Hdhd2, Hdhd3, Hdhd5, Hdlbp, Hdx, Heatr1, Heatr3, Heatr5a, Heatr5b, Heatr6, Hebp1,
Hebp2, Heca, Hectd1, Hectd2, Hectd3, Hectd4, Hecw2, Heg1, Helb, Hells, Helq, Helz, Helz2, Hemk1, Hemk2, Henmt1, Hepacam2, Herc1, Herc2, Herc3, Herc4, Herc6, Herpud1, Herpud2, Hes1,
Hes2, Hes5, Hes6, Hes7, Hexa, Hexb, Hexd, Hexim1, Hexim2, Hey2, Heyl, Hfe, Hfm1, Hgd, Hgf, Hgfac, Hgh1, Hgs, Hgsnat, Hhat, Hhatl, Hhex, Hhip, Hhipl1, Hibadh,
Hibch, Hic1, Hic2, Hid1, Hif1a, Hif1an, Hif3a, Higd1a, Higd2a, Hikeshi, Hilpda, Hinfp, Hint1, Hint2, Hint3, Hip1, Hip1r, Hipk1, Hipk2, Hipk3, Hipk4, Hira, Hirip3, Hist1h2ap, Hivep1,
Hivep2, Hivep3, Hjurp, Hk1, Hk2, Hkdc1, Hlcs, Hlf, Hltf, Hlx, Hmbox1, Hmbs, Hmces, Hmcn1, Hmcn2, Hmg20a, Hmg20b, Hmga1, Hmga2, Hmgb1, Hmgb2, Hmgb3, Hmgcl, Hmgcll1, Hmgcr,
Hmgcs1, Hmgcs2, Hmgn1, Hmgn2, Hmgn3, Hmgn5, Hmgxb3, Hmgxb4, Hmmr, Hmox1, Hmox2, Hmx2, Hmx3, Hnf1a, Hnf1b, Hnf4a, Hnmt, Hnrnpa0, Hnrnpa1, Hnrnpa2b1, Hnrnpa3, Hnrnpab, Hnrnpc, Hnrnpd, Hnrnpdl,
Hnrnpf, Hnrnph1, Hnrnph2, Hnrnph3, Hnrnpk, Hnrnpl, Hnrnpll, Hnrnpm, Hnrnpr, Hnrnpu, Hnrnpul1, Hnrnpul2, Hoatz, Hoga1, Homer1, Homer2, Homer3, Homez, Hook1, Hook2, Hook3, Hopx, Hormad2, Hoxa1, Hoxa10,
Hoxa11, Hoxa3, Hoxa4, Hoxa6, Hoxa7, Hoxa9, Hoxb2, Hoxb3, Hoxb4, Hoxb5, Hoxb6, Hoxb7, Hoxb8, Hoxb9, Hoxc10, Hoxc12, Hoxc13, Hoxc5, Hoxc6, Hoxc8, Hoxd1, Hoxd10, Hoxd12, Hoxd13, Hoxd3,
Hoxd4, Hoxd8, Hoxd9, Hp, Hp1bp3, Hpca, Hpcal1, Hpcal4, Hpd, Hpdl, Hpf1, Hpgd, Hpgds, Hpn, Hprt1, Hps1, Hps3, Hps4, Hps5, Hps6, Hpse, Hr, Hras, Hrc, Hrct1,
Hrh1, Hrh3, Hrk, Hrob, Hs1bp3, Hs2st1, Hs3st1, Hs3st2, Hs3st3a1, Hs3st3b1, Hs3st5, Hs3st6, Hs6st1, Hs6st3, Hsbp1, Hscb, Hsd11b1, Hsd11b2, Hsd17b1, Hsd17b10, Hsd17b11, Hsd17b12, Hsd17b13, Hsd17b14, Hsd17b2,
Hsd17b4, Hsd17b7, Hsd17b8, Hsd3b7, Hsdl1, Hsdl2, Hsf1, Hsf2, Hsf2bp, Hsf4, Hsp90aa1, Hsp90ab1, Hsp90b1, Hspa12a, Hspa12b, Hspa13, Hspa14, Hspa1a, Hspa1b, Hspa1l, Hspa2, Hspa4, Hspa4l, Hspa5, Hspa8,
Hspa9, Hspb1, Hspb2, Hspb6, Hspb7, Hspb8, Hspb9, Hspbap1, Hspbp1, Hspd1, Hspe1, Hspg2, Hsph1, Htatsf1, Htr1d, Htr2b, Htr6, Htr7, Htra1, Htra2, Htra3, Htra4, Hunk, Hus1, Huwe1

Transcription factor: Esr1 (estrogen receptor 1 (alpha))
